MP_NONSYNDROMIC_HEARING_IMPAIRMENT
Mus musculus, MSigDB 2026.2.Mm, Mammalian Phenotype Ontology

a form of hearing impairment that is not associated with visible abnormalities of the external ear or other signs and symptoms; the vast majority of hereditary hearing loss is nonsyndromic and can be associated with abnormalities of the middle ear and/or inner ear

Exact source: MP:0006328

Members (9):
- Otog (otogelin)
- Cdkn2d (cyclin dependent kinase inhibitor 2D)
- Tprn (taperin)
- Ceacam16 (CEA cell adhesion molecule 16)
- Clrn2 (clarin 2)
- Usp53 (ubiquitin specific peptidase 53)
- Smpx (small muscle protein, X-linked)
- Slc26a4 (solute carrier family 26, member 4)
- Col11a2 (collagen, type XI, alpha 2)
